taurine biosynthetic process
Rattus norvegicus, Gene Ontology annotations

The chemical reactions and pathways resulting in the formation of taurine (2-aminoethanesulfonic acid), a sulphur-containing amino acid derivative important in the metabolism of fats.

Identifier: GO:0042412
Synonyms: taurine anabolism; taurine biosynthesis; taurine formation; taurine synthesis
Parent terms: is a taurine metabolic process; is a alkanesulfonate biosynthetic process
Aspect: biological process
Evidence codes: IBA biological aspect of ancestor; IDA direct assay; IEA electronic annotation; ISO sequence orthology; ISS sequence or structural similarity; TAS traceable author statement

Genes annotated directly (6):
- Cdo1 (cysteine dioxygenase type 1): involved in, IEA; ISO
- Fmo1 (flavin containing dimethylaniline monoxygenase 1): involved in, ISS; IBA; IEA; ISO
- Fmo6 (flavin containing monooxygenase 6): involved in, IBA
- Ado (2-aminoethanethiol dioxygenase): involved in, IEA; ISO
- Fmo3 (flavin containing dimethylaniline monoxygenase 3): involved in, IBA; ISO
- Csad (cysteine sulfinic acid decarboxylase): acts upstream of or within, ISO | involved in, TAS PMID:7772604; IDA (occurs in liver) PMID:9635011; IBA; IEA
